ZNF131 (zinc finger and BTB domain containing 35)
Homo sapiens, ChEA3 tissue library, osteoblast

Content: genes co-expressed with the factor in samples of this tissue

Co-expressed genes (300):
ARL5B, THUMPD1, WAPL, RIF1, ZNF639, TRIM33, ARL5A, CHD1, MATR3, APPL1, ARPP19, TLK2, PPP4R2, DCP2, RO60, CPSF2, CLPX, ZNF480, CASP8AP2, RPS6KB1, PDS5A, PUS7L, RBM27, MAPK8, SIKE1,
EPC2, ARID2, SP3, NRIP1, CTDSPL2, BDP1, MPHOSPH9, ZNF286A, TWF1, ZNF254, USP15, CSNK1G3, SMAD5, TET1, EPC1, PPP6R3, CCDC117, POT1, ANGEL2, MIER3, CEP295, PMS1, OTULIN, MED13, PCM1,
TPR, DIS3, UBE3A, ZNF644, ZZZ3, NFATC3, NPAT, TAOK1, THAP5, PRPF40A, PTBP3, REST, SIRT1, LCOR, BCLAF1, FSD1L, LRRC58, CUL5, RBM7, PDS5B, STAG2, ZNF770, KIF2A, BNIP2, PUS7,
TMEM161B, PGGT1B, MYNN, KIAA0586, LARP1B, DENND6A, USP45, ABHD18, THAP12, TET2, FAM133B, MARCHF7, MIB1, ZNF782, NAA25, PHIP, SMCHD1, AHCTF1, PHF3, BRWD3, CNOT2, SP4, RICTOR, ATF2, RNF2,
LINS1, CENPC, MTERF1, MOB1A, ZNF195, IPO7, ZNF426, CSPP1, PPP1R2, ZFYVE16, ATAD2B, CHML, SHPRH, ACER3, CAND1, MTX3, PHF20L1, GRPEL2, RUFY2, COPS2, SLK, RBM26, ICE2, TMEM209, KRR1,
KIAA1586, RSBN1L, MARCHF1, ANKRD26, CDC27, PTBP2, TBC1D31, ZMYM4, ALG10B, ZNF280C, SENP6, ZNF268, WDR89, ZC3H14, CCDC88A, FAM199X, SMARCAD1, FAM76B, SLC30A9, MTF2, TRIM24, VAPA, RNF138, GPBP1, BTF3L4,
GPR83, SPAST, CEP135, ACSL3, MBTD1, NUDT3, ATRX, GNAI3, MED17, TBC1D32, ZBTB10, IFT88, PBRM1, MAP2K4, WASHC4, KIAA1143, CDC42SE2, FZD3, ZNF484, ZBTB24, UFSP2, CSDE1, VPS54, CYP46A1, FAM135A,
ALMS1, RSPRY1, REPS1, EXOC5, RP11-484L7.2, PAXIP1, HNRNPLL, KRABD5, NHLRC2, ZNF148, S100PBP, FBXO28, XPO4, ZNF43, ATP6V0A2, PPP4R1, FRS2, MTPAP, TMED8, BTBD1, USP16, ZNF280D, GTPBP10, PTAR1, WRN,
DR1, CHD7, TMEM33, PDE7A, DDX52, ERCC6L2, USP37, ZNF652, MTAP, N4BP2, AGPS, ZNF776, U2SURP, SLC12A2, ING3, RBM12B, ZNF627, CEP57L1, ZNF197, TRMT5, NUFIP2, PDE12, KTN1, RAPGEF6, PDIK1L,
TMEM65, EDRF1, ZNF708, TASOR, ZNF780A, CEP97, AZIN1, GCFC2, TTN, C2orf69, HOOK3, SHLD2, ZKSCAN5, APPBP2, ARIH1, RLIM, SCAF11, ICE1, AGO3, CNOT7, LCORL, GAPVD1, ZNF292, ATMIN, POU2F1,
PPP4R3B, PTP4A2, TENT2, ZNF675, NUP133, ZNF33A, BRWD1, PDZD8, ZNF548, ZNF660, ARMC1, STRN3, ATL3, ZKSCAN2, CEP120, MAPK6, SMG1, PAFAH1B2, ELK4, ERBIN, MIER1, DDX6, ZNF800, PEX1, MSH3,
METTL6, FOXP1, EML4, JMJD1C, USP8, ZBTB33, THOC1, OPA1, RMP64, BMPR1A, ZNF638, ZNF555, APC, DCUN1D1, QKI, ARMC8, CREB1, RAD54L2, RLF, ZNF100, RB1CC1, KATNBL1, GTF2A1, CEP85L, RPS4XP5
